Organism: Xenopus laevis
Source: Alliance of Genome Resources disease annotations
Evidence codes: IEA electronic annotation

Associated genes (2):
- tmem163.L (transmembrane protein 163 L homeolog): implicated via orthology, IEA based on TMEM163 (Hsa)
- tmem163.S (transmembrane protein 163 S homeolog): implicated via orthology, IEA based on TMEM163 (Hsa)

Disease: hypomyelinating leukodystrophy 25
A hypomyelinating leukodystrophy characterized by horizontal nystagmus, hypotonia, and global developmental delay apparent soon after birth or in infancy. that has material basis in heterozygous mutation in the TMEM163 gene on chromosome 2q21.
Identifier: DOID:0070401
Synonyms: HLD25
Parent terms: is a autosomal dominant disease; is a hypomyelinating leukodystrophy
